Organism: Mus musculus
Source: Enrichr library ChEA 2022
Set type: target genes near binding peaks of a transcription factor in ChIP experiments
Resource: https://maayanlab.cloud/chea3/

Genes (1009):
Notch3, Tdrd1, Cdh4, Bcl3, Mcm3ap, Slamf6, Itgb5, Mrpl15, Pkn3, Gfpt2, Coro1c, Dnajc7, Gtf2a1, Rps6kl1, Slc30a2, Klhl31, Serpine1, Tdrd3, Abcc6, Ubd, Cops7a, Oscp1, Zkscan4, Abi1, Ttll2,
Usp30, Impa2, Peg3, Frmpd1, Memo1, Phospho2, Adam8, Ncr1, Tmem204, Rpl10a, Arl5a, Raph1, Ddit3, Mmp19, Mbtps1, Sh3rf1, Fbxo27, Iqcj, Cnot10, Mtr, Orm2, Uba2, Helz, Got2, Cdk6,
Slc7a4, Sec24b, Pknox1, Cdv3, Pcdha6, Rps19bp1, Zbtb33, Flt4, Crygn, Pbld1, Phlda1, Pnma5, Nfatc2ip, Mat2a, Cyth2, L2hgdh, Ndufab1, Ifi211, Nacc1, Aldh18a1, Kng1, Clec12a, Dtnb, Grb10, Sod2,
Sirpa, Cpxm1, Blcap, Ugt1a1, Aggf1, Usf2, Gtpbp4, Trem1, Clec3b, Purg, Mcts2, Prdx5, Slc26a8, Adra1a, Nup210, Ppip5k1, Trim60, Cd70, Rap2a, Atp6v1h, Dnm1l, Cdc7, Clec2l, Egf, Ccdc117,
Cct3, Chst4, Art4, Gmeb2, Pomt2, Fbln1, Bcdin3d, Tmem125, Rrs1, Rnf135, Neto2, Slc25a38, Glb1, Glo1, Dhrs7, Raf1, Ascc3, Nefm, Krt31, Sftpd, Ppan, Clca1, Gns, F11, Cnp,
Pxt1, Drd3, Prpf38b, Thumpd2, Asnsd1, Rps6kc1, Adamdec1, Peli3, Olfm1, Pltp, Yes1, Zdhhc17, Copz1, Mrps33, Phyh, Sp100, Tor1b, Rdh16, Eif4g3, Acot1, Lhcgr, Mageb2, Pate4, Stk35, Clpx,
Nedd1, Msh6, Cst7, Igf2bp3, Trim50, Rgs9bp, Vma22, Tmem107, Txndc9, Gna14, Gys2, Mib2, Tnrc6b, Prnd, Gstp1, Smyd3, Cd38, Sema6b, Mfng, Nck1, Hic2, Nipal2, Wdr5, Scp2, Nudt9,
Plekha6, Abcg5, Fxn, Gpr137b, Slc10a4, Pkd2l2, Trpm8, Kif5b, Arhgap33, Btbd9, Ift70b, Arhgef10l, Ypel2, Cd244a, Pdcd1lg2, Snx27, Cgn, Rgs20, Myh11, Amn1, Smarcd1, Mrps27, Foxj2, Adhfe1, Ppm1b,
Snrpe, Nob1, Cyp20a1, Iqgap3, Ahi1, Tmed9, Parp12, Rnf2, Acot7, Yipf5, Osgepl1, Rarres1, Serpinf2, Ctcf, Afap1l2, Peg10, Arpc5, Ddx56, Znrf3, Poc5, Appl1, Spz1, Il31ra, Psmd3, Akap5,
Ipo5, Chgb, Herc6, Tuft1, Mtrr, Trim3, Calb1, Dynlrb2, Krt34, Akr1d1, Hsp90ab1, Itm2c, Isx, Ceacam20, Rpl26, Ttyh3, Epn1, Foxd3, Gsta2, Ugt1a5, Plekhf1, Bglap, Chst2, Slc17a9, Itgad,
Ppef2, Dydc2, Acot4, Gpt2, Smc3, Sys1, Tmem135, Trpm2, Dynlrb1, Phtf1, Snx16, Cdkn2d, Dph5, Morc3, Cwf19l2, Ecm2, Arhgef11, Ankrd17, Inmt, Hspe1, Arpc1a, Nrsn2, Lrrc8b, Reln, Eapp,
Dhrs2, Ext2, Whr1, Snurf, Atg5, Lilra6, Taf13, Mmp10, Asah1, Mfap2, Irf2bp2, Atcay, Sncb, Wsb2, St6galnac6, Dmc1, Ccne2, Grpel2, RBMY1A1, Dnajb9, Adcy3, Alox5ap, Maea, Fbxw2, Tlr1,
Mcm4, Dapk3, Masp2, Trpv2, Acsbg2, St6galnac1, Esd, Prodh2, Uck1, Prlr, Hat1, Cit, Rasgef1c, Bsph1, Hamp, Zdhhc11, Pbk, Atxn7, Cpxcr1, Mlana, Hs6st1, Acvr1b, Myef2, Lce6a, Sdcbp2,
Ripply2, Ptprg, Limd1, Cnih3, Cdh3, Glp1r, Rabgef1, Ryk, Ppp1cc, Lrp1, Arrdc2, Abt1, Isca1, Taar1, Actg1, Nnat, Ksr2, Slc22a4, Idi1, Nmnat2, Cenpa, Snw1, Sgpp2, Endog, Ntan1,
Ifi209, Kpna7, P2rx4, Tcea3, Fgfbp1, Phactr4, Esr2, Sfi1, Utp6, Agpat5, Amdhd2, Ran, Dpysl3, Hrh2, Mc1r, Spats1, Ppp1r9a, Samd9l, Atp1b3, Tlcd2, Fbxl4, B3gnt4, Arnt, Srpk1, Casq2,
Rnf216, Nox4, Fgf21, B4galnt2, Il17re, Actr1b, Amfr, Csnk2a1, Kif2c, Sra1, Nkx2-5, Prelp, Raet1e, Klf3, Cyp2s1, Phactr1, Mat2b, Sst, Pou2f1, Spata3, Mefv, Atf7ip, Gins3, Dnajb6, Nrbp2,
Pnpla3, Stard10, Defa4, Tmem161b, Sh2d3c, Erlin2, Llgl1, Cdkn2a, Rnf19b, Foxo3, Kif3a, Psmd8, Fignl1, Eppk1, Cyp2u1, Cck, Zscan12, Uckl1, Myo9b, Krt86, Edc4, Cdca7l, C4b, Napepld, Sh3bp5,
Ceacam1, Smap1, Cd302, Slc14a2, Krt81, Nfkb1, Rdx, Sprr2b, Dpep1, Nipbl, Smarcc2, Tubgcp3, Wsb1, Fam163b, Krtap7-1, Zic4, Rpl6, Fcho1, Rfc5, Ifitm2, Epm2a, Syt11, Aadacl2, Dcaf13, Mlxip,
Srms, Gpr180, Traf3ip2, Cd163, Anxa9, Myg1, Zfp30, Csta1, Dnajc1, Hnmt, Dnpep, Il21, Thada, Adck1, Tmc1, Tfdp1, Cdkn2c, Pkd1l3, Senp6, Msh2, Asb8, Ckap2, Socs5, Cerk, Chst10,
Sucla2, Fam107a, Hes1, Npffr2, Tmem120a, Tpm2, Chd9, Bin3, Cpne7, Prr13, Cmc1, Kctd15, Litaf, Pink1, Pno1, Tmsb10, Tra2b, St3gal4, Pdcd4, Auh, Rell1, Plod2, Ica1l, Ccl24, Birc3,
Ogfod2, Ccdc57, Abcg2, Ggt6, Upk3b, Nudt19, Leng1, Gnaq, Abcc10, Ahnak, Vgll3, Xkrx, Kcnk10, Slc39a12, Gdf7, Dscc1, Top1, Dscaml1, Phf10, Usp13, Aldh9a1, Tial1, Coro2a, Gab1, Aplp2,
Mrfap1, Sp9, Tmem63a, Zscan2, Sp3, Crh, Ugt1a10, Pla1a, Oaz2, Pigk, Fkbp6, Atp6v1e1, Ap1g1, Crispld2, Foxp2, Sh3pxd2a, Vapb, Ifit3, Nup133, Snx25, Actr2, Psmd7, Dip2b, Myh1, Uqcrb,
B3gat2, Mos, Ly6e, Acvr1c, Stac2, Pacsin1, Polr2i, Itln1, Rpa3, Lzts1, Pla2g4c, Tmem38b, Rasgrf2, Jarid2, Sipa1l2, Fut2, Ugt3a2, Abhd5, Gfm1, Dnajc11, Hsp90aa1, Nsfl1c, B3galt6, Sigmar1, Scamp5,
Cdh15, Gsta1, Tulp4, Ell3, Ptgis, Camk2b, Lmtk2, Ccr2, Chchd2, Phf14, Ccdc90b, Slc24a5, Usp17lc, Igf2r, Slc22a13, Atf7ip2, Kdm3a, Pla2g4e, Mt3, Etaa1, Ly6g5c, Trim69, Msl1, Ifrd2, Myrip,
Eftud2, Abo, Dnajc9, Atp9a, Hvcn1, Eif4enif1, Dync1li1, Ptpn9, Rab28, Gnas, Msto1, Spc24, Mier3, Fam131c, Msmb, Rnf215, Ankrd33, Snrpc, Ache, Sema5b, Btd, Polm, Aff3, Nap1l2, M6pr,
Gigyf2, Atp4b, Dpep3, Fthl17e, Col11a1, Pogk, Plagl1, Rnf125, Trim43b, Pank4, Camta2, Gnpnat1, Polrmt, Rngtt, Myo3b, Erp29, Fut9, Csf2ra, Depdc1b, Stk31, Cep135, Dusp1, Arg2, Acp6, Prkcz,
Cartpt, Ctsd, Echdc2, Sec16b, Bhlha15, Tax1bp1, Col19a1, Stk33, Nkx2-6, Ankle1, Lamc2, Thumpd1, Med16, Ndufb6, Grk6, Gsdmc, Ccdc28a, Impg1, Timm9, Glipr1l2, Tmbim6, Rsph4a, Pwp1, Gcg, Tacc3,
Fam184b, Azi2, Gtsf1l, Spr, Bmp6, CES2, Ppp2r5a, C5ar1, Mtrf1l, Sncg, Ndufa1, Snx29, S1pr3, Ugt1a9, Prox1, Cbx3, Rpl23, Mif, Alpk2, Tnpo1, Nipsnap1, Golga3, Sptlc3, Rpp25, Cdh5,
Golph3l, Abcg1, Slc7a5, Chfr, Cops4, Usp14, Inpp5a, Uqcrh, Myo18b, Uck2, Cryz, Mrap2, Ube2k, Pdlim5, Tmem72, Lalba, Gria4, Esam, Trim7, Slc1a5, Ephx4, Filip1, Hjurp, Krt71, Pon3,
Rimkla, Pabpc4, Senp2, Mest, Gpr12, Phyhd1, Gtf2i, Akna, Papss1, Cbr4, Tmc2, Prss12, Vangl1, Rpl14, Acsm3, Fam184a, Il34, Sort1, Il1rn, Smpd3, Fzd9, Camk1d, Hmgn1, Ppp2r1a, Nwd1,
Pop4, Tex2, Eefsec, Fmn2, Ptpn1, Ttl, Qtgal, Idi2, Prg4, Btbd3, Pbxip1, Cnga3, Srrm2, Prnp, Tmem45b, Dclk2, Stx19, Oprk1, Arl4d, Ptov1, Klf13, Kcnd2, Gng10, Tra2a, Surf6,
Nrbf2, Cog1, Lrriq3, Naa40, Lrrc23, Npr3, Sp110, Cdk2ap1, Polr3k, Slc30a4, Zbtb41, Smyd2, Liph, Wfdc13, Pramel11, Nefl, Cybrd1, Mep1b, Polr2g, C1s1, Nqo1, Jun, Muc5ac, Smo, Krtap5-5,
Slc35a2, Usp10, Sult1c2, Snx3, Tmed4, Shroom3, Cenpo, Osbpl1a, Dmp1, Thap1, Slc67a1, Thg1l, Adcy9, Wdr59, Repin1, Aftph, Npc1l1, Card6, Slc7a3, Ldha, Ankrd69, Galnt2, Msl2, Chrnb3, Klhl25,
Tph1, Nln, Cyp2r1, Atf4, Hal, Adrb3, Aplp1, Tmem223, Ptprs, Spic, Cngb3, Paxip1, Il4, Kcnma1, Gckr, Noc4l, Smpd4, Tmem212, Atp10a, Lyrm2, Zscan5b, Gnb1l, Sp140, Tacc1, Mapk1,
Pcbd1, Tnrc18, Xcr1, Fa2h, Pyy, Rpp21, Prss38, Acsf3, Arhgap1, Eri3, Anapc7, Pam, Gtf2ird1, Crkl, Gal3st3, Brf1, Htt, Grm7, Gmnn, Actr10, Ptprh, Med26, Ctsh, Chmp1b, Spag17,
Tinf2, Npvf, Grik4, Snta1, Prdm2, Syde2, Ahctf1, Slc1a4, Hps3, Trim24, Mogat1, Secisbp2l, Cklf, Lrch3, Tmem120b, Slc25a34, Spg11, Oxa1l, Tacc2, Ring1, Klhl24, Tnfrsf11a, Tmem17, Fancm, Slc6a6,
Far2, Defa3, Cox6b2, Pilra, Csrp2, Tmem183a, Lrrc69, Dspp, Ptbp1, Ranbp10, Neu2, Dtwd2, Leng9, Hspb3, Zyg11b, Txndc11, Pfn4, Pcmtd1, Trpt1, Pdcd2, Lefty2, Slc17a7, Add3, Prkci, Patz1,
Nat8, Nid1, Mx1, Osgin2, Muc6, Igfbp7, Cox16, Habp4, Stk24, Gzmm, Il17f, Cul5, Zkscan1, Cd55, Padi3, Zcchc3, Hspd1, Acot6, Rdm1, Sh3bp2, Mta3, Pmp2, Myh8, Prdx6, Fbxw4,
Alox15, Gpx1, Klhl26, Fbxl17, Dsg4, Rab12, Mmp25, Polr1b, Insrr, Adam11, Ffar2, Ascl2, Tbcb, Unc93a, Mlh3, Aco1, Ikzf3, Tpr, Oaz1, Lce1d, Clca2, Eif4a2, Gucy1a2, Jph2, Foxn2,
Nucks1, Grid2, Zbtb8b, Nap1l4, Acot2, Dnajb1, Sytl3, Ate1, Ifna13, Elf2, Ptger1, Gmeb1, Fabp4, Hexb, Slc22a2, Cdc42bpg, Gbp6, Slc16a14, Gk5, Spata1, Dcaf15, Fam47c, Bbs4, Socs7, Hs2st1,
Pi4k2b, Cald1, Gck, Ephx1, Lypd3, Usp36, Myl9, Lgals9, Ncapg

Set: KAP1 22055183 ChIP-Seq ESCs Mouse
Study: PMID:22055183
